Organism: Homo sapiens
Source: Harmonizome dataset DISEASES Text-mining Gene-Disease Association Evidence Scores 2025
Set type: disease
Association: gene-disease associations from automated text-mining of biomedical literature
Measurement: association by text-mining

Genes (42):
FAM111A MFRP RDH12 AIPL1 GUCY2D PRSS56 RD3 ADAMTSL4 CEP290 RPGRIP1 RPE65 TBCE CRX CLUL1 RAX TRIM31 CYLC1 ABCA4 NLRP3 ZNF587 FBN2 SMAD4 CLSTN3 ATPSCKMT ERCC6
CA5B MOG DPYSL5 MINPP1 SLC25A6 MISP NR2E3 RDH8 LRRC3 CA5A SERPING1 OPTC SPATA7 LCA5 PGLYRP2 BMPR1A GNA11

Gene list: Pseudopapilledema
OMIM mapping confirmed by DO. [SN]. (Human Disease Ontology, DOID_1392)
